Disease: Eosinophilia, Tropical
Species: Homo sapiens
Database: DisGeNET, all sources
UMLS: C0014458
Class: Disease or Syndrome

Score 0.3 or more (7):
IL5, GATA3, MYD88, RAG2, TLR2, TLR4, SHARPIN

Score below 0.1, mostly text-mined (17):
- SERPINA1 (serpin family A member 1)
- PTGDS (prostaglandin D2 synthase)
- JAK2 (Janus kinase 2)
- P2RY6 (pyrimidinergic receptor P2Y6)
- PTX3 (pentraxin 3)
- RNASE2 (ribonuclease A family member 2)
- RNASE3 (ribonuclease A family member 3)
- STAT3 (signal transducer and activator of transcription 3)
- FOXN1 (forkhead box N1)
- POSTN (periostin)
- SIGLEC8 (sialic acid binding Ig like lectin 8)
- HPGDS (hematopoietic prostaglandin D synthase)
- MYDGF (myeloid derived growth factor)
- IL25 (interleukin 25)
- IL33 (interleukin 33)
- GGTLC1 (gamma-glutamyltransferase light chain 1)
- LOC102724197 (inactive glutathione hydrolase 2)
